# IMR32

Organism: Homo sapiens
Source: Harmonizome dataset CCLE Cell Line Gene CNV Profiles
Set type: cell line
Association: gene-cell line associations by copy number variation of gene across cell lines
Measurement: copy number variation by microarray

Human neuroblastoma, established from an abdominal mass (diagnosed as neuroblastoma) of a 1-year-old caucasian boy in 1967. (BRENDA Tissue and Enzyme Source Ontology, BTO_0000934)

High copy number (690):
LOC644838, FSTL3, GKN1, PRSS57, LRATD1, ETAA1, MEIS1, ANTXR1, MIR3126, GKN2, ALK, FHOD3, CD300LB, CD300A, HSD17B1, MLX, COASY, PSMC3IP, CCR10, PLEKHH3, TUBG2, TUBG1, NBAS, RETREG3, DDX1,
RAMP2, RAMP2-AS1, WNK4, VPS25, COA3, CNTD1, NAGLU, NBR2, CNTNAP1, ASB16, ASB16-AS1, HROB, TMUB2, SLC4A1, ATXN7L3, UBTF, CD300LG, FAM215A, PTGES3L, IFI35, PSME3, AARSD1, PTGES3L-AARSD1, RPL27, RND2,
VAT1, RUNDC1, AOC4P, AOC3, G6PC1, BECN1, AOC2, LINC00671, ARF2P, LOC644172, LINC02210, MIR2117, LRRC37A4P, ARL4D, MIR5010, EZH1, HEXIM2, HEXIM1, FAM171A2, GRN, ITGA2B, SLC25A39, SPPL2C, MAPT-AS1, MAPT-IT1,
G6PC3, NAGS, TMEM101, LSM12, PPY, PYY, CCDC200, TMEM106A, ARHGAP27, DHX8, ETV4, ATP6V0A1, MEOX1, ACBD4, FMNL1, FZD2, GPATCH8, MTVR2, DGKE, MIR3614, TRIM25, NBR1, STH, HDAC5, RUNDC3A,
HIGD1B, GJC1, DUSP3, SOST, CFAP97D1, GFAP, DNAAF19, C1QL1, KIF18B, EFTUD2, MPP2, MPP3, COIL, C17orf67, STAT5A, MAP3K14, STAT5B, KANSL1-AS1, NMT1, SPATA32, MAP3K14-AS1, LINC00910, CRHR1, DBF4B, ADAM11,
DCAKD, AKAP1, SCPEP1, CUEDC1, MRPS23, RNF126P1, ANKFN1, NOG, COA7, ZYG11B, PLEKHM1, KANSL1, SLIT3, VEZF1, SRSF1, PCTP, CCDC43, MEIOC, BAIAP2, ZYG11A, RFNG, MAFG-AS1, PYCR1, SIRT7, MAFG,
GSTA2, NPB, PCYT2, MYADML2, ASPSCR1, NOTUM, STRA13, STAT3, CAVIN1, ENDOV, MIR4730, LOC100507351, MRPL45P2, MGAT5B, NPTX1, CDC42EP4, MTNAP1, CPSF4L, CHMP6, BAIAP2-DT, MPO, LPO, MKS1, OR4D2, MSX2P1,
EPX, OR4D1, CEP131, TEPSIN, NDUFAF8, WDR45B, UBALD2, DYNLL2, SUPT4H1, TSPOAP1, MIR4736, MIR142, QRICH2, WNT3, MIR5089, WNT9B, RPRML, GOSR2, TMEM100, SCARNA16, SNHG20, MIR4316, SGSH, SLC26A11, P4HB,
ARHGDIA, ALYREF, MCRIP1, PPP1R27, GCGR, FLJ45079, MIR657, MIR338, MIR1250, MIR3065, FASN, RAC3, DCXR, LRRC45, ECHDC2, PODN, GPS1, DUS1L, SLC1A7, MIR636, SRSF2, METTL23, ANAPC11, MAPT, SPHK1,
MYL4, LOC100294362, COG1, SSTR2, VCF1, MMD, RNF213, TOM1L1, COX11, UTS2R, SLC25A10, MRPL12, RNF157-AS1, TEX19, CD7, ARL16, SECTM1, ZNF750, NARF, CYBC1, FN3K, FN3KRP, RAB40B, TMEM105, LINC00482,
HGS, DMRTB1, SLC25A3P1, ZACN, EXOC7, PRPSAP1, FOXK2, SLC38A10, FOXJ1, TSPOAP1-AS1, MFSD11, MIR3186, SOX9, HEXD, NOMO3, MIR4740, RNF157, OXLD1, CCDC137, PDE6G, TSPAN10, PLCD3, GPR158, AANAT, CZIB,
CPT2, MAGOH, TRIM47, TRIM65, MRPL38, LRRC37A3, UNC13D, WBP2, FBF1, TBCD, SCP2, ST6GALNAC1, JMJD6, ST6GALNAC2, SNORD1A, SNORD1B, HID1, CDR2L, MRPL58, ATP5PD, OTOP3, OTOP2, CD300E, KCTD2, FDXR,
CD300C, MGC16275, RPL38, EFCAB13, HLF, STXBP4, CDC27, UBE2O, SOCS3, GALR2, EIF4A3, GAA, HSF5, RNF43, USH1G, SEPTIN4, MTMR4, ACTG1, LINC00511, CYGB, PRCD, SNORD1C, SNHG16, RHBDF2, SEC14L1,
NAT9, GRIN2C, SLC38A12, LOC400620, LOC100507564, NPLOC4, CDK3, NDC1, MXRA7, JPT1, ARMC7, NT5C, CARD14, SLC16A5, DNAI2, TTYH2, LINC02089, NME2, NME1-NME2, NME1, MIR4739, GPRC5C, KIF19, GPR142, BTBD17,
CD300LD-AS1, CD300LD, ITGB3, OGFOD3, SRP68, SYNGR2, SUMO2, NUP85, TK1, AFMID, IL40, TMEM235, BIRC5, TMC8, TMC6, TNRC6C, FADS6, CANT1, LGALS3BP, ENGASE, TBKBP1, TBX21, LRP8, MIR3615, NHERF1,
CD300LF, RAB37, FSCN2, FAAP100, KCNJ2-AS1, KCNJ2, LINC00673, DIO1, IFT25, YIPF1, PGS1, TEN1, TEN1-CDK3, MAP2K6, ACOX1, EVPL, MIR4738, UNK, H3-3B, ENPP7, SLC39A11, SORD, KPNB1, NPEPPS, C1QTNF1,
C1QTNF1-AS1, MRPL10, OSBPL7, SCRN2, LRRC46, SP6, MIR4524A, MIR4524B, ABCA6, MRPS7, MIF4GD, LOC100287042, GGA3, UTP18, GLIS1, APOH, LINC00469, TGFBR3, TEX14, RAD51C, GALK1, KIF2B, FAM20A, MYCNOS, MYCN,
KCNJ16, PRKAR1A, MIR635, WIPI1, SLC16A6, ARSG, DNAH17, LOC440461, CBX8, PLEKHM1P1, CBX2, ABCA10, LIMD2, STRADA, LOC729683, MIR634, TIMP2, CEP295NL, PRR29, ABCA9, ABCA8, ICAM2, ERN1, SDK2, QTGAL,
GH2, TCAM1P, CSH2, GH1, CD79B, CSH1, CCDC57, TACO1, METRNL, CBX4, SLC25A19, PSMD12, MRPL37, CYB5R5, CDCP2, MIR3678, MIR4781, TMEM59, LDLRAD1, ITGB4, SAP30BP, ERLN, MBTD1, AXIN2, AMZ2,
SMIM5, RECQL5, HELZ, ABCA5, SMG8, CA4, LRRC37A, FTSJ3, CCDC47, PSMC5, SMARCD2, DDX42, GNA13, AMZ2P1, SP2, CDK5RAP3, PRR15L, PNPO, USP36, SCN4A, CSNK1D, CSHL1, MAP3K3, COPZ2, MIR152,
TCEANC2, SNX11, MIR1203, SLC16A3, KPNA2, CCDC40, GRB2, SSBP3, CASKIN2, TSEN54, TMEM94, BRCA1, PPM1E, GPX7, LINC00674, CACNG5, ACE, KCNH6, CYB561, ARHGAP27P1, MILR1, MIR3064, POLG2, MIR5047, FAM151A,
SCARNA20, MIR301A, PRR11, MIR454, SKA2, MIR4729, YPEL2, GDPD1, ARL17B, SNORA50C, SNORD104, DDX5, RGS9, RNF11, C1orf185, EPS15, SHISAL2A, CBX1, NFE2L1, PTRH2, OSBPL9, ORC1, CC2D1B, PRPF38A, PECAM1,
DHX40, MIR4737, RNFT1, TBC1D3P1-DHX40P1, WFDC21P, LOC653653, MYO15B, DCAF7, NOL11, SNORA38B, LLGL2, TBX2, CHCT1, CEP95, CDKN2C, ZFYVE9, TTC39A, MIR761, NRDC, C17orf58, BPTF, CLTC, TUT4, CYTH1, CA10,
CACNG4, LINC02875, HEATR6, TBC1D16, NACA2, PPM1D, ACSF2, SPATA20, EPN3, CACNA1G-AS1, MYCBPAP, CHAD, RSAD1, TXNDC12, BTF3L4, KTI12, RAB3B, LRRC59, PRKCA, SMURF2, HOXB4, MIR10A, HOXB5, TEX2, PVALEF,
SEPTIN9, TBC1D3P2, KLRC2, SPAG9, TBX4, MARCHF10, CACNG1, HOXB1, MRPL27, EME1, TANC2, INTS2, ANKRD40, LUC7L3, ABCC3, LOC284080, ARL17A, RPS6KB1, APPBP2, WFIKKN2, USP32, HOXB6, HOXB-AS3, HOXB7, HOXB8,
MIR196A1, HOXB9, PITPNC1, HOXB2, HOXB3, XYLT2, MED13, BRIP1, TOB1-AS1, TOB1, HOXB13, PRAC2, MIR3185, PRAC1, EFCAB3, DLX3, DLX4, ITGA3, MRC2, TTLL6, CALCOCO2, ATP5MC1, GIP, UBE2Z, SNF8,
IGF2BP1, TMEM92, TLK2, FLJ40194, PHOSPHO1, GNGT2, ABI3, B4GALNT2, VMP1, CEP112, SAMD14, COL1A1, SGCA, H1-9P, PPP1R9B, MIR21, METTL2A, CACNA1G, TRIM37, PDK2, NGFR, BCAS3, PHB1, ZNF652, TAC4,
FLJ45513, KAT7, SKAP1, NXPH3, IQCK, MIR4422, SLC35B1, EIF2D, SPOP, LOC100507634, PRKAA2, BAHCC1, PLPP3, FAM117A, TTC4

Low copy number (948):
CAPZB, PDPN, RPS15A, ARTN, MPL, MED8, CDC20, ELOVL1, HYI, KDM4A-AS1, KDM4A, KNCN, MKNK1-AS1, ATPAF1, MOB3C, TEX38, MKNK1, EFCAB14-AS1, CYP4B1, CYP4Z2P, NSUN4, FAAH, CYP4A11, UQCRH, TOE1,
LINC01144, MUTYH, HPDL, PDZK1IP1, MMACHC, PRDX1, AKR1A1, CCDC163, CYP4Z1, RPS15AP10, NASP, TSPAN1, CCDC17, LRRC41, LURAP1, POMGNT1, TMEM69, GPBP1L1, KLHL27, MIR5584, TMEM53, KIF2C, SNORD55, BEST4, SNORD46,
SNORD38B, SNORD38A, RPS8, DYNLT4, PLK3, BTBD19, HECTD3, UROD, EIF2B3, DMBX1, DMAP1, SHROOM4, MTF1, MANEAL, C1orf122, YRDC, SKINT1L, FOXD2-AS1, FOXE3, CMPK1, FOXD2, TAL1, CAP1, RLF, TMCO2,
MFSD2A, CCDC24, CLDN19, LOC100129924, SVBP, P3H1, TMEM125, C1orf50, ATP6V0B, EBNA1BP2, ERMAP, C1orf210, TIE1, SZT2, YBX1, SLC6A9, B4GALT2, CFAP57, CFAP144, DPH2, ZNF691, RIMKLA, PPCS, ZMYND12, ST3GAL3,
PPIH, EDN2, EFCAB14, CYP4A22, LINC00853, RAD54L, ARMH1, PTCH2, MIR5581, SNIP1, DNALI1, RSPO1, GNL2, EPHA10, MEAF6, ZC3H12A, AIRIM, CDCA8, UTP11, POU3F1, FHL3, INPP5B, SF3A3, TRIM62, MIR3605,
ZNF362, PHC2, ZSCAN20, STK40, EVA1B, MNMIP1, CSF3R, AK2, THRAP3, AZIN2, HMGB4, OSCP1, MRPS15, TMEM54, HPCA, ZBTB38, LITATS1, S100PBP, PEF1, TINAGL1, LINC01226, DLGAP3, C1orf216, GJA4, GJB3,
GJB4, GJB5, ZMYM6, CLSPN, AGO1, ZMYM1, SFPQ, MIR4255, NCDN, TFAP2E, ZMYM4, PSMB2, COL25A1, CD177, FABP3, SERINC2, ZCCHC17, SNRNP40, NKAIN1, GUCA2B, ZBTB8B, TSLIG1, RBBP4, FAM229A, TSSK3,
BSDC1, DCDC2B, EIF3I, TMEM234, IQCC, MTMR9LP, FAM167B, CCDC28B, TMEM39B, SDC3, SNORD103C, CCDC30, MIR4254, COL16A1, SPOCD1, SCMH1, EXO5, ZFP69B, ZNF684, CITED4, COL9A2, TRIT1, CTPS1, SLFNL1, MYCL,
ZMPSTE24, SLFNL1-AS1, NT5C1A, PABPC4, HEYL, PPT1, BMP8A, PPIEL, SNORA55, NDUFS5, IPO13, PSMD7, PPIE, MIR30E, NFYC-AS1, DNAH7, RRAGC, MYCBP, GJA9-MYCBP, GJA9, RHBDL2, AGO4, NHSL3, YARS1, KLF17,
KHDRBS1, PRDM2, MIR3659, LINC01343, ADPRS, TEKT2, COL8A2, MAP7D1, CSMD2-AS1, RNF19B, FNDC5, HCRTR1, PTP4A2, SMIM12, TMEM35B, LOC653160, KIAA0319L, GLYR1, SDR42E1, NBL1, FAM43B, PLA2G2D, CAMK2N1, MUL1, RNF186,
LINC01141, OTUD3, PLA2G2E, PLA2G2C, UBXN10, PLA2G2F, VWA5B1, NIPAL3, IFNLR1, MIR378F, ZNF19, CHST4, ZNF23, MYOM3, GRHL3, MARVELD3, TAT, ZNF821, PNRC2, ATXN1L, IST1, SNORA70D, PHLPP2, SNORD71, SRRM1,
LYPLA2, GALE, HMGCL, GUCA2A, FUCA1, CNR2, HCCAT5, SYNC, HDAC1, MARCKSL1, LCK, ZBTB8A, TXLNA, KPNA6, GABARAPL2, ZFP1, ZNRF1, MLKL, LDHD, MIR4719, CHST5, LOC100129617, SNORD103A, SNORD103B, PUM1,
HLA-H, CEP72, LINC00869, MAST2, DYNLRB2, MIR30C1, ADGRB2, MON1B, MACF1, ZFP69, SMAP2, KCNQ4, SLC2A1-DT, PLA2G2A, RIMS3, ZSWIM5, DDX19B, PTPRF, RPL11, ELOA, ID3, ELOA-AS1, PITHD1, NFYC, LSM10,
TRAPPC3, FA2H, SLC5A9, AGO3, EXOSC6, LOC100506172, CMTR2, DDI2, SMG1P7, SLC25A34, AGMAT, FBLIM1, DNAJC16, CASP9, CELA2B, PLEKHM2, HSD17B2, MICOS10, MICOS10-NBL1, MIR4695, TAS1R2, ALDH4A1, CTRC, EFHD2, EMC1,
LOC100506730, MRTO4, HP1BP3, SH2D5, CDA, KIF17, PINK1, LDLRAD2, RCAN3AS, RCAN3, IL22RA1, STPG1, HNRNPR, ZNF436, ZNF436-AS1, SRSF10, LOC284632, DMRTA2, AP1G1, ASAP3, RUNX3, TEX46, TERF2IP, KARS1, ADAT1,
TMEM170A, MATN1-AS1, RFWD3, C1QA, MIR4684, EPHA8, MIR4720, ZBTB40, KLHDC7A, FHAD1, MAF, GAN, WNT4, MECR, LINC00339, TMEM200B, CDC42, HPCAL4, SLC2A1, BMP8B, OXCT2, TESK2, FCSK, LOC100506083, DDX19A,
ST3GAL2, TXNL4B, SNORD111, SNORD111B, COG4, SF3B3, KLHL36, TMEM82, NECAP2, CFDP1, E2F2, CROCCP3, CLEC3A, STIL, AARS1, CLIC4, CPLANE2, ARHGEF19, MIR4253, IFFO2, TMEM51-AS1, AKR7A2, SLC66A1, AKR7A3, DDOST,
HTR1D, FOXJ3, CYP4X1, NUDT7, MATN1, C1QC, TMEM51, EIF4G3, CMC2, CENPN, PADI6, PADI4, ATMIN, BCO1, SZRD1, SNORD99, SNORA61, SNHG12, SNORA44, SNORA16A, RAB42, GCSH, RNU11, TRNAU1AP, TAF12,
CTRB2, OPRD1, WDR59, MED18, ATP5IF1, DNAJC8, XKR8, PPP1R8, RPA2, STX12, SCARNA1, THEMIS2, SYCE1L, SESN2, EYA3, DHODH, SRSF4, GLG1, SDHB, ATP13A2, YTHDF2, GMEB1, WFDC1, RNF220, CELA3B,
FAAHP1, FBXO42, ALPL, IL34, MIR3115, KDM1A, EPHA2, HTR6, FOXC2, MTHFSD, FLJ30679, IFI6, FGR, PMFBP1, UBR4, CELA2A, AKR7L, CTRB1, MLYCD, SRARP, LOC100506801, RAP1GAP, PLA2G5, LOC100288069, TCEA3,
HSBP1, MIR1910, CLMB, TMEM231, GINS2, ZNF774, ADAMTS18, ACTL8, GRIK3, PTPRU, PIK3R3, EPB41, DNAAF1, HSDL1, PHACTR4, C18orf61, CIBAR2, ZDHHC7, MTSS2, MIR4420, MEAK7, ELAVL4, LOC400558, SLC22A31, CDH15,
COTL1, SPATA2L, VPS9D1, VPS9D1-AS1, SPATA33, ZNF276, CHMP1A, CDK10, DPEP1, SYF2, RSRP1, USP48, PRAMEF17, FOXL1, FAM76A, GTF2A1L, STON1-GTF2A1L, CD164L2, SYTL1, PRAMEF16, LOC644961, TMEM222, RPL21P28, GPR3, PRAMEF20,
PRAMEF19, LOC391003, ERI3, ZBTB17, TMCO4, MIR5093, NCMAP, PKD1L3, MTOR-AS1, ANGPTL7, MTOR, SRM, EXOSC10, MVD, CYBA, IL17C, RCC2, PADI3, ARHGEF10L, MIB2, FNDC10, SNAI3, MIR200B, MIR429, MIR200A,
AKIRIN1, B3GALT6, C1QTNF12, FOXF1, LOC146513, LINC00917, PTAFR, SMPDL3B, KCNG4, MDS2, PADI2, LOC400548, SPATA6, LINC00304, VAT1L, NBPF3, MIR5189, ZFPM1, BRI3BP, SNORD68, FANCA, AHDC1, MAP1LC3B, ACSF3, SLC9A1,
MAP3K6, FCN3, WDTC1, WASF2, CPTP, TAS1R3, EMC8, DVL1, INTS11, MXRA8, PUSL1, SCNN1D, ACAP3, LOC727710, LINC00311, SPEN, MPHOSPH6, MAD2L2, FBXO2, FBXO6, FBXO44, UBIAD1, C16orf46, DISP3, MASP2,
TARDBP, SSU72, TMEM240, ATAD3A, MBTPS1, GSE1, MIR3182, CIROZ, MFAP2, KLHL17, LINC01342, HES4, PLEKHN1, PERM1, ISG15, NOC2L, TNFRSF18, SAMD11, HPR, HP, TTLL10, UBE2J2, RCC1, SNHG3, CRISPLD2,
PAX7, KIAA0513, VAC14-AS1, ZNF469, ZNF778, SPG7, BEND5, C16orf95, CNTNAP4, MIR4632, RNU6-48P, CFAP107, DHRS3, AADACL4, EPHB2, APRT, CDT1, MRPL20, LOC148413, CCNL2, AURKAIP1, VWA1, ANKRD65, TMEM278, TRNP1,
TENT5B, FENDRR, DRAXIN, NPPB, NPPA, NPPA-AS1, KIAA2013, C1QB, TRABD2B, OSGIN1, NECAB2, SNAI3-AS1, LOC100130417, TNFRSF4, SDF4, LOC646471, SELENON, MTFR1L, AUNIP, PAQR7, LDLRAP1, PADI1, MIR3917, STMN1, PRAMEF12,
USP10, ZC3H18, LUZP1, MIR548AC, CPNE7, PABPN1L, TMEM52, CALML6, TRAPPC2L, DFFA, CENPS-CORT, CORT, CENPS, PGD, PDIK1L, FAM110D, ZNF593, TRIM63, SLC30A2, TNFRSF1B, CATSPER4, CNKSR1, SH3BGRL3, AADACL3, CEP85,
EXTL1, ATAD3C, ATAD3B, KDF1, BCAR1, PAFAH2, CALB2, MIIP, AGTRAP, MTHFR, CLCN6, GNB1, RNF166, TUBB3, MC1R, SPIRE2, FAM41C, CENPBD1P, TCF25, DEF8, MACO1, PRDM7, HES5, PLCH2, TRIP13,
VAC14, LAPTM5, LOC100287036, SKI, FAAP20, GABRD, LOC283922, ZCCHC14, JPH3, CD52, UBXN11, NADK, MIR140, RBP7, MAN1C1, HMGN2, RPS6KA1, MIR1976, NMNAT1, LZIC, CTNNBIP1, SFN, NUDC, CA5A, TNFRSF8,
LRRC38, PIK3CD-AS1, PIK3CD, AFG3L1P, NCKAP5, MIR1972-2, MIR1972-1, CHST6, COX4I1, TTC34, MMEL1, IGSF21, CRYBG2, ZDHHC18, PIGV, CASZ1, SLC2A7, SLC7A5, DHDDS, UBE4B, NR0B2, GPATCH3, GPN2, PLOD1, MFN2,
HSPG2, AJAP1, PRXL2B, URAHP, GAS8-AS1, DRC4, KLHDC4, RER1, PEX10, TMEM50A, ENO1-AS1, ENO1, MIR4251, PRDM16-DT, ACTRT2, ZNF683, LIN28A, LOC100129534, CLEC18A, PANK4, MIR551A, LDC1P, GPR157, MIR34A, SLC2A5,
CA6, KIF1B, PLCG2, SLC38A8, CSMD2, HFM1, LOC115110, TAF1C, PTCHD1-AS, ARID1A, TPRG1L, WRAP73, GALNS, RNF223, AGRN, LOC284661, SMIM1, LINC00115, GFOD3P, LINC01134, LINC01346, C1orf174, LRRC47, DFFB, TNFRSF14,
MST1L, HIVEP3, DBNDD1, RPL13, CBFA2T3, PDXDC2P-NPIPB14P, WWP2, CCDC27, MSI2, SLC44A5, ARHGEF16, SPATA21, MEGF6, ATP2C2, MST1P2, C1orf159, MYO9A, SLC35E2B, MMP23B, VAMP3, TEC, SLC45A1, PRAMEF4, PRAMEF10, LCE1E,
LINC01128, MORN1, THAP3, PHF13, CFAP74, LCE1D, SDHAP1, TMEM201, DNAJC11, UTS2, H6PD, CEP104, CLEC18B, NUP62, IL4I1, TAS1R1, SPSB1, TNFRSF9, MMP23A, HNRNPCL2, PARK7, MED26, FAM131C, RHD, CROCCP2,
PER3, TP73, ERRFI1, RHCE, ECE1, NOL9, PLEKHG5, TNFRSF25, MIR4722, ESPN, HES2, MIR4252, VPS13D, KIR3DL2, MIR4689, ZBTB48, H2BC18, RPL22, RNF207, HES3, GPR153, HYDIN, BANP, NBPF1, CDYL2,
KLHL21, RERE, ICMT, FBXL17, C1orf94, CLSTN1, MIR4417, ZFHX3, CTU2, PSG1, PSG10P, KCNAB2, CHD5, CLCNKB, ADAD2, PSG7, PSG6, KIR2DL4, LOC100289650, KAZN, ACOT7, PIEZO1, PRKCZ
